GO term: endolysosome membrane
Species: Bos taurus
Database: Gene Ontology annotations
Description: The lipid bilayer surrounding an endolysosome. An endolysosome is a transient hybrid organelle formed by fusion of a late endosome with a lysosome.
Identifier: GO:0036020
Synonyms: endolysosomal membrane
Parent terms: is a lysosomal membrane; is a endosome membrane; part of endolysosome
Aspect: cellular component
Evidence codes: IEA electronic annotation; ISS sequence or structural similarity

Genes annotated directly (5):
- RNF167 (ring finger protein 167): is active in, IEA
- SLC15A4 (solute carrier family 15 member 4): located in, ISS; IEA
- STING1 (stimulator of interferon response cGAMP interactor 1): is active in, IEA
- TASL (TLR adaptor interacting with endolysosomal SLC15A4): located in, IEA; ISS
- TPCN2 (two pore segment channel 2): located in, IEA
